Organism: Mus musculus
Source: miEAA, miRTarBase mature

microRNAs (18):
- mmu-miR-1981-5p
- mmu-miR-546
- mmu-miR-3473d
- mmu-miR-3470b
- mmu-miR-3071-5p
- mmu-miR-764-5p
- mmu-miR-3085-3p
- mmu-miR-5125
- mmu-miR-3064-5p
- mmu-miR-1946a
- mmu-miR-3113-5p
- mmu-miR-3087-3p
- mmu-miR-1971
- mmu-miR-5119
- mmu-miR-466g
- mmu-miR-674-5p
- mmu-miR-3110-5p
- mmu-miR-1896

microRNA set: Rpl7l1
